regulation of neurotransmitter receptor activity (GO:0099601)
Caenorhabditis elegans, WormEnrichr library GO Biological Process AutoRIF

Set type: genes linked to the term through PubMed papers that mention both

Genes (90):
abts-1, ace-1, ace-2, acr-11, acr-12, acr-14, acr-16, acr-2, acr-20, acr-21, acr-6, acr-7, avr-14, B0280.11, bath-42, cav-1, cdk-5, ckk-1, cmk-1, crh-1, ctl-3, cul-3, daf-16, daf-2, daf-7,
dnj-17, dop-3, eat-4, eat-6, egl-19, egl-3, exp-1, F44E2.3, F46C5.9, frm-1, gar-2, gar-3, gbb-1, gcy-33, gcy-35, glc-1, glc-3, glr-1, glt-3, grk-2, gsa-1, hif-1, hsp-16.2, hsp-70, kcc-2,
lev-1, lev-8, lig-4, lin-10, mgl-1, mgl-2, mgl-3, mod-1, nca-2, npr-1, npr-9, pha-4, puf-9, rab-6.2, ric-3, ric-8, rme-8, ser-1, ser-7, slo-2, snx-1, ubc-18, unc-11, unc-2, unc-25,
unc-29, unc-3, unc-31, unc-38, unc-4, unc-43, unc-49, unc-50, unc-63, unc-73, unc-77, vglu-2, vig-1, vps-35, wwp-1
